# establishment of planar polarity of follicular epithelium

Organism: Rattus norvegicus
Source: Gene Ontology annotations
Aspect: biological process
Evidence codes: IEA electronic annotation; ISO sequence orthology

Coordinated organization of groups of cells in the plane of a follicular epithelium, such that they all orient to similar coordinates.

Genes annotated directly (1):
- Wdr1 (WD repeat domain 1): involved in, IEA; ISO

Identifier: GO:0042247
Parent terms: is a establishment of planar polarity; is a establishment or maintenance of polarity of follicular epithelium
